# inositol trisphosphate phosphatase activity

Organism: Homo sapiens
Source: Harmonizome dataset GO Molecular Function Annotations
Set type: molecular function
Association: gene-molecular function associations from curated gene annotations
Measurement: association by literature curation

Catalysis of the reaction: myo-inositol trisphosphate + H2O = myo-inositol bisphosphate + phosphate. (Gene Ontology, GO_0046030)

Genes (8):
INPP1 INPP5A INPP5B INPP5D INPP5E INPP5J INPP5K SYNJ1

Link: http://amigo.geneontology.org/amigo/term/GO:0046030
